Brip1 (BRCA1 interacting protein C-terminal helicase 1)
Mus musculus, RegNetwork

Targets (7):
Pms2, Mlh1, Palb2, Parpbp, Tlx3, Brca2, Kntc1
